patchy hypopigmentation of hair
Homo sapiens, Harmonizome dataset HPO Gene-Disease Associations

Reduced pigmentation of hair in patches. (Human Phenotype Ontology, HP_0011365)

Link: http://compbio.charite.de/hpoweb/showterm?id=HP:0011365
Set type: phenotype
Association: gene-phenotype associations by mapping disease genes to disease phenotypes
Measurement: association by data aggregation

Genes (11):
TFAP2A MITF EDN3 PAX3 EDNRB WRN SNAI2 PEPD TMCO1 KIT SOX10
